Organism: Xenopus tropicalis
Source: Gene Ontology annotations
Aspect: molecular function
Evidence codes: IBA biological aspect of ancestor; IEA electronic annotation

Genes annotated directly (2):
- uap1: enables, IEA; IBA
- uap1l1: enables, IBA

GO term: UDP-N-acetylglucosamine diphosphorylase activity
Catalysis of the reaction: N-acetyl-alpha-D-glucosamine 1-phosphate + UTP = diphosphate + UDP-N-acetyl-alpha-D-glucosamine.
Identifier: GO:0003977
Synonyms: UDP-N-acetylglucosamine pyrophosphorylase activity
Parent terms: is a uridylyltransferase activity
